GO term: protein K27-linked ubiquitination
Species: Sus scrofa
Database: Gene Ontology annotations
Description: A protein ubiquitination process in which a polymer of ubiquitin, formed by linkages between lysine residues at position 27 of the ubiquitin monomers, is added to a protein.
Identifier: GO:0044314
Synonyms: protein K27-linked polyubiquitination
Parent terms: is a protein polyubiquitination
Aspect: biological process
Evidence codes: IEA electronic annotation; ISS sequence or structural similarity

Genes annotated directly (1):
- TRIM10 (tripartite motif containing 10): involved in, IEA; ISS

Genes annotated directly: involved in, IEA (12):
AMFR, LIMK2, MARCHF5, RBX1, RNF6, TRIM21, TRIM62, UBE2D4, UBE2S, UBE2T, UBR4, WSB1
